# Osteofibrous dysplasia ORPHA:488265

Organism: Homo sapiens
Source: Enrichr library Orphanet Augmented 2021
Set type: genes associated with a disease
Resource: http://www.orphadata.org/

Genes (101):
ADGRG6, ALDH1A3, AMOTL2, ARHGAP29, ARHGEF28, ARSJ, ASPH, BAIAP2L1, BCAR1, BCAR3, CARD10, CAV1, CAV2, CAVIN1, CCN1, CCN2, CCND1, CD276, CHST3, CLDN1, CLDN12, COL12A1, CRIM1, CTTN, DCBLD2,
DDAH1, DKK1, DOCK1, DSP, EGFR, ENAH, EPHA2, EPS8, ERRFI1, EVA1A, EXT1, FAM114A1, FAT1, FERMT1, FKBP9, FRMD6, GNG12, GPR39, GPRC5A, GPX8, ID1, ITGA2, ITGA3, ITGAV, KDELR3,
KIAA1217, KIRREL1, KITLG, LAMA3, LAMB1, LAMB3, LAMC2, LRIG3, LURAP1L, MET, MID1, MYO1B, NCKAP1, NR2F2, NTN4, OSMR, P4HA2, PARVA, PERP, PLOD2, PLS3, PPIC, PRRG1, PTPN14, PTPN21,
PTPRF, PTPRK, RAI14, RAPH1, RHBDF1, RND3, S100A16, SDC1, SDC4, SEPTIN10, SH2D4A, SH3BP4, SH3D19, SH3RF2, SNX7, SPATS2L, SRPX2, TEAD1, THSD4, TJP1, TM4SF1, TMEM54, TSPAN6, UACA, WWTR1,
YAP1
